Organism: Schizosaccharomyces pombe
Source: Gene Ontology annotations
Aspect: molecular function
Evidence codes: IBA biological aspect of ancestor; IEA electronic annotation; ISS sequence or structural similarity

Genes annotated directly (1):
- arg1 (acetylornithine aminotransferase): enables, IEA; ISS; IBA

GO term: N2-acetyl-L-ornithine:2-oxoglutarate 5-transaminase activity
Catalysis of the reaction: N(2)-acetyl-L-ornithine + 2-oxoglutarate = N-acetyl-L-glutamate 5-semialdehyde + L-glutamate.
Identifier: GO:0003992
Synonyms: N2-acetyl-L-ornithine:2-oxoglutarate 5-aminotransferase activity; N2-acetylornithine 5-aminotransferase activity
Parent terms: is a transaminase activity
